Organism: Rattus norvegicus
Source: Rat Genome Database disease ontology annotations
Evidence codes: ISO sequence orthology

Genes annotated directly (1):
- Plec (plectin): ISO from OMIM; ISO from ClinVar PMID:10652002

Genes annotated directly: ISO from ClinVar (5):
Bclaf1, Catsperq, Dcun1d2, Gpr33-ps1, Rp1l1

Disease: Epidermolysis Bullosa Simplex 5D with Nail Dystrophy
Identifier: DOID:9001254
Synonyms: autosomal recessive generalized intermediate epidermolysis bullosa simplex 5D; EBS5D; EBSND; epidermolysis bullosa simplex with nail dystrophy
Parent terms: is a nail disease; is a epidermolysis bullosa simplex
